Organism: Saccharomyces cerevisiae S288C
Source: Gene Ontology annotations
Aspect: biological process
Evidence codes: IMP mutant phenotype

Genes annotated directly (2):
- CSE1 (importin-alpha export receptor): involved in, IMP PMID:31189105
- MTR10 (mRNA transport regulator MTR10): involved in, IMP PMID:31189105

GO term: snRNA import into nucleus
The directed movement of snRNA, small nuclear ribonucleic acid into the nucleus.
Identifier: GO:0061015
Parent terms: is a RNA import into nucleus; is a snRNA transport
